and1
Homo sapiens, Harmonizome dataset GeneRIF Biological Term Annotations

Set type: biological term
Association: gene-biological term associations from literature-supported statements describing functions of genes
Measurement: association by literature curation

Genes (7):
CDC45 CENPA HJURP KAT2A KAT2B MCM10 WDHD1
